# presumptive diencephalon

Organism: Danio rerio
Source: Alliance of Genome Resources curated wild-type expression
Aspect: zebrafish anatomy

Embryonic structure that gives rise to the diencephalon.

Genes expressed here (128):
- zgc:113886 (zgc:113886): (Segmentation:5-9 somites, RNA in situ); (Segmentation:10-13 somites, RNA in situ); 1 more
- nr2e1 (nuclear receptor subfamily 2, group E, member 1): (Segmentation:1-4 somites, RNA in situ); (Segmentation:1-4 somites, RNA in situ) PMID:17127102; 3 more
- olig2 (oligodendrocyte lineage transcription factor 2): (Segmentation:1-4 somites, RNA in situ) PMID:12167410
- lmo3 (LIM domain only 3): (Segmentation:5-9 somites, RNA in situ); (Segmentation:1-4 somites, RNA in situ); 1 more
- foxb1b (forkhead box B1b): (Segmentation:1-4 somites, RNA in situ); (Segmentation:10-13 somites, RNA in situ); 2 more
- rorcb (RAR-related orphan receptor C b): (Segmentation:1-4 somites, RNA in situ); (Segmentation:5-9 somites, RNA in situ); 1 more
- foxd1 (forkhead box D1): (Segmentation:1-4 somites, RNA in situ) PMID:36520654
- sox9b (SRY-box transcription factor 9b): (Segmentation:5-9 somites, RNA in situ); (Segmentation:10-13 somites, RNA in situ); 2 more
- si:ch73-7i4.2 (si:ch73-7i4.2): (Segmentation:5-9 somites, RNA in situ); (Segmentation:10-13 somites, RNA in situ); 1 more
- otx2a (orthodenticle homeobox 2a): (Segmentation:10-13 somites, RNA in situ); (Segmentation:5-9 somites, RNA in situ); 3 more
- sox2 (SRY-box transcription factor 2): (Segmentation:5-9 somites, RNA in situ) PMID:21586122
- dmbx1a (diencephalon/mesencephalon homeobox 1a): (Segmentation:5-9 somites, RNA in situ) PMID:15188426
- kcnma1b (potassium calcium-activated channel subfamily M alpha 1b): (Segmentation:5-9 somites, RNA in situ) PMID:33728688
- recql (RecQ helicase-like): (Segmentation:10-13 somites, RNA in situ); (Segmentation:5-9 somites, RNA in situ); 1 more
- cdc25b (cell division cycle 25B): (Segmentation:5-9 somites, RNA in situ); (Segmentation:10-13 somites, RNA in situ); 1 more
- pax3b (paired box 3b): (Segmentation:5-9 somites, RNA in situ) PMID:18417109
- atp1b3a (ATPase Na+/K+ transporting subunit beta 3a): (Segmentation:1-4 somites, RNA in situ) PMID:8951667; (Segmentation:5-9 somites, RNA in situ) PMID:8951667
- mn1b (MN1 proto-oncogene, transcriptional regulator b): (Segmentation:5-9 somites, RNA in situ); (Segmentation:1-4 somites, RNA in situ); 1 more
- si:ch211-170d8.2 (si:ch211-170d8.2): (Segmentation:1-4 somites, RNA in situ); (Segmentation:10-13 somites, RNA in situ); 1 more
- sox11a (SRY-box transcription factor 11a): (Segmentation:10-13 somites, RNA in situ); (Segmentation:5-9 somites, RNA in situ); 1 more
- irx1b (iroquois homeobox 1b): (Segmentation:1-4 somites, RNA in situ) PMID:16217788; (Segmentation:5-9 somites, RNA in situ) PMID:16217788
- six3b (SIX homeobox 3b): (Segmentation:5-9 somites, RNA in situ) PMID:24917502
- mdkb (midkine b): (Segmentation:1-4 somites, RNA in situ); (Segmentation:10-13 somites, RNA in situ); 2 more
- noto (notochord homeobox): (Segmentation:1-4 somites, RNA in situ) PMID:10529416; (Segmentation:5-9 somites, RNA in situ) PMID:18629869; 3 more
- cxcr4b (C-X-C motif chemokine receptor 4b): (Segmentation:1-4 somites, RNA in situ) PMID:11731248; (Segmentation:5-9 somites, RNA in situ) PMID:11731248
- cdr2l (cerebellar degeneration related protein 2 like): (Segmentation:10-13 somites, RNA in situ); (Segmentation:1-4 somites, RNA in situ); 1 more
- tgif1 (TGFB-induced factor homeobox 1): (Segmentation:5-9 somites, RNA in situ) PMID:17998248
- mns1 (meiosis-specific nuclear structural 1): (Segmentation:1-4 somites, RNA in situ); (Segmentation:5-9 somites, RNA in situ); 1 more
- igdcc3 (immunoglobulin superfamily, DCC subclass, member 3): (Segmentation:1-4 somites, RNA in situ); (Segmentation:10-13 somites, RNA in situ); 1 more
- stra6 (signaling receptor and transporter of retinol STRA6): (Segmentation:10-13 somites, RNA in situ); (Segmentation:5-9 somites, RNA in situ); 1 more
- dbx1a (developing brain homeobox 1a): (Segmentation:10-13 somites, RNA in situ) PMID:16452095
- arxa (aristaless related homeobox a): (Segmentation:10-13 somites, RNA in situ); (Segmentation:5-9 somites, RNA in situ); 2 more
- dbx1b (developing brain homeobox 1b): (Segmentation:10-13 somites, RNA in situ); (Segmentation:5-9 somites, RNA in situ); 1 more
- wnt7ba (wingless-type MMTV integration site family, member 7Ba): (Segmentation:5-9 somites, RNA in situ) PMID:21300182
- her8a (hairy-related 8a): (Segmentation:10-13 somites, RNA in situ); (Segmentation:1-4 somites, RNA in situ); 3 more
- her4.1 (hairy-related 4, tandem duplicate 1): (Segmentation:5-9 somites, RNA in situ) PMID:17134690
- ncoa1 (nuclear receptor coactivator 1): (Segmentation:1-4 somites, RNA in situ); (Segmentation:5-9 somites, RNA in situ); 1 more
- meis2b (Meis homeobox 2b): (Segmentation:10-13 somites, RNA in situ); (Segmentation:5-9 somites, RNA in situ); 1 more
- pax2a (paired box 2a): (Segmentation:5-9 somites, RNA in situ) PMID:1811936; (Segmentation:5-9 somites, RNA in situ) PMID:10572031
- nr2e3 (nuclear receptor subfamily 2, group E, member 3): (Segmentation:5-9 somites, RNA in situ) PMID:17127102; (Segmentation:5-9 somites, RNA in situ) PMID:27317804
- otx2b (orthodenticle homeobox 2b): (Segmentation:10-13 somites, RNA in situ) PMID:7893604
- rorab (RAR-related orphan receptor A, paralog b): (Segmentation:5-9 somites, RNA in situ) PMID:17374568
- im:7158479: (Segmentation:5-9 somites, RNA in situ); (Segmentation:1-4 somites, RNA in situ); 1 more
- ppp1r3ca (protein phosphatase 1, regulatory subunit 3Ca): (Segmentation:5-9 somites, RNA in situ); (Segmentation:10-13 somites, RNA in situ); 1 more
- sox21a (SRY-box transcription factor 21a): (Segmentation:1-4 somites, RNA in situ); (Segmentation:10-13 somites, RNA in situ); 1 more
- zic1 (zic family member 1 (odd-paired homolog, Drosophila)): (Segmentation:5-9 somites, RNA in situ); (Segmentation:1-4 somites, RNA in situ); 1 more
- btg1 (BTG anti-proliferation factor 1): (Segmentation:5-9 somites, RNA in situ); (Segmentation:1-4 somites, RNA in situ); 1 more
- zgc:174888 (zgc:174888): (Segmentation:10-13 somites, RNA in situ); (Segmentation:5-9 somites, RNA in situ); 1 more
- rax (retina and anterior neural fold homeobox): (Segmentation:5-9 somites, RNA in situ) PMID:10473141; (Segmentation:5-9 somites, RNA in situ) PMID:18667622; 2 more
- dact1 (dishevelled binding antagonist of beta catenin 1): (Segmentation:5-9 somites, RNA in situ) PMID:15188426
- auts2b (activator of transcription and developmental regulator AUTS2 b): (Segmentation:5-9 somites, RNA in situ) PMID:28626003
- dtnba (dystrobrevin, beta a): (Segmentation:5-9 somites, RNA in situ) PMID:18042440; (Segmentation:10-13 somites, RNA in situ) PMID:18042440
- lingo1b (leucine rich repeat and Ig domain containing 1b): (Segmentation:5-9 somites, RNA in situ); (Segmentation:10-13 somites, RNA in situ); 1 more
- sb:cb1050 (sb:cb1050): (Segmentation:1-4 somites, RNA in situ); (Segmentation:10-13 somites, RNA in situ); 1 more
- kcnma1a (potassium calcium-activated channel subfamily M alpha 1a): (Segmentation:5-9 somites, RNA in situ) PMID:33728688
- wnt7bb (wingless-type MMTV integration site family, member 7Bb): (Segmentation:5-9 somites, RNA in situ) PMID:21300182
- sim2 (SIM bHLH transcription factor 2): (Segmentation:5-9 somites, RNA in situ); (Segmentation:1-4 somites, RNA in situ); 1 more
- gsc (goosecoid): (Segmentation:1-4 somites, RNA in situ); (Segmentation:5-9 somites, RNA in situ); 1 more
- cnp (2',3'-cyclic nucleotide 3' phosphodiesterase): (Segmentation:1-4 somites, RNA in situ); (Segmentation:10-13 somites, RNA in situ); 1 more
- nort (notch-regulated transcript): (Segmentation:1-4 somites, RNA in situ) PMID:17085079
- fgfr3 (fibroblast growth factor receptor 3): (Segmentation:5-9 somites, RNA in situ); (Segmentation:10-13 somites, RNA in situ); 1 more
- barhl2 (BarH like homeobox 2): (Segmentation:1-4 somites, RNA in situ) PMID:18446220
- ascl1a (achaete-scute family bHLH transcription factor 1a): (Segmentation:10-13 somites, RNA in situ); (Segmentation:5-9 somites, RNA in situ); 1 more
- cyp26a1 (cytochrome P450 family 26 subfamily A member 1): (Segmentation:5-9 somites, RNA in situ); (Segmentation:10-13 somites, RNA in situ); 1 more
- wnt3 (wingless-type MMTV integration site family, member 3): (Segmentation:1-4 somites, RNA in situ) PMID:19452545
- si:ch73-364h19.1 (si:ch73-364h19.1): (Segmentation:1-4 somites, RNA in situ); (Segmentation:10-13 somites, RNA in situ); 1 more
- irx3b (iroquois homeobox 3b): (Segmentation:5-9 somites, RNA in situ) PMID:16217788
- tbx2b (T-box transcription factor 2b): (Segmentation:1-4 somites, RNA in situ); (Segmentation:10-13 somites, RNA in situ); 3 more
- elovl6 (ELOVL fatty acid elongase 6): (Segmentation:10-13 somites, RNA in situ); (Segmentation:1-4 somites, RNA in situ); 1 more
- chfr (checkpoint with forkhead and ring finger domains, E3 ubiquitin protein ligase): (Segmentation:10-13 somites, RNA in situ); (Segmentation:5-9 somites, RNA in situ); 1 more
- pald1a (phosphatase domain containing paladin 1a): (Segmentation:5-9 somites, RNA in situ); (Segmentation:10-13 somites, RNA in situ); 1 more
- nkx2-1 (NK2 homeobox 1): (Segmentation:1-4 somites, RNA in situ) PMID:36520654
- spry4 (sprouty homolog 4 (Drosophila)): (Segmentation:5-9 somites, RNA in situ) PMID:16236770
- msx1b (muscle segment homeobox 1b): (Segmentation:5-9 somites, RNA in situ) PMID:21999883
- foxh1 (forkhead box H1): (Segmentation:5-9 somites, RNA in situ); (Segmentation:10-13 somites, RNA in situ); 1 more
- irx4b (iroquois homeobox 4b): (Segmentation:1-4 somites, RNA in situ) PMID:16217788; (Segmentation:5-9 somites, RNA in situ) PMID:16217788
- sb:cb846 (sb:cb846): (Segmentation:5-9 somites, RNA in situ); (Segmentation:1-4 somites, RNA in situ); 1 more
- lmbr1l (limb development membrane protein 1 like): (Segmentation:1-4 somites, RNA in situ); (Segmentation:5-9 somites, RNA in situ); 1 more
- sb:eu956 (sb:eu956): (Segmentation:10-13 somites, RNA in situ); (Segmentation:5-9 somites, RNA in situ); 1 more
- otx1 (orthodenticle homeobox 1): (Segmentation:10-13 somites, RNA in situ) PMID:7893604; (Segmentation:5-9 somites, RNA in situ) PMID:8619954; 1 more
- olig3 (oligodendrocyte transcription factor 3): (Segmentation:5-9 somites, RNA in situ) PMID:19425111; (Segmentation:1-4 somites, RNA in situ) PMID:19425111
- skia (SKI proto-oncogene a): (Segmentation:10-13 somites, RNA in situ); (Segmentation:5-9 somites, RNA in situ); 1 more
- zic3 (zic family member 3 heterotaxy 1 (odd-paired homolog, Drosophila)): (Segmentation:10-13 somites, RNA in situ); (Segmentation:5-9 somites, RNA in situ); 2 more
- fbrsl1 (fibrosin like 1): (Segmentation:1-4 somites, RNA in situ) PMID:28626003
- gars1 (glycyl-tRNA synthetase 1): (Segmentation:1-4 somites, RNA in situ); (Segmentation:5-9 somites, RNA in situ); 1 more
- rx2 (retinal homeobox gene 2): (Segmentation:5-9 somites, RNA in situ) PMID:10473141
- fezf2 (FEZ family zinc finger 2): (Segmentation:1-4 somites, RNA in situ) PMID:17164418; (Segmentation:1-4 somites, RNA in situ); 3 more
- epha4a (eph receptor A4a): (Segmentation:5-9 somites, RNA in situ) PMID:8692269; (Segmentation:5-9 somites, RNA in situ); 2 more
- midn (midnolin): (Segmentation:10-13 somites, RNA in situ); (Segmentation:1-4 somites, RNA in situ); 1 more
- foxa2 (forkhead box A2): (Segmentation:5-9 somites, RNA in situ) PMID:7687227
- sox19b (SRY-box transcription factor 19b): (Segmentation:5-9 somites, RNA in situ); (Segmentation:10-13 somites, RNA in situ); 2 more
- shha (sonic hedgehog signaling molecule a): (Segmentation:1-4 somites, RNA in situ) PMID:19528322; (Segmentation:5-9 somites, RNA in situ) PMID:7600991; 1 more
- pax6a (paired box 6a): (Segmentation:10-13 somites, RNA in situ); (Segmentation:1-4 somites, RNA in situ); 7 more
- pou3f2b (POU class 3 homeobox 2b): (Segmentation:10-13 somites, RNA in situ); (Segmentation:1-4 somites, RNA in situ); 1 more
- col15a1b (collagen, type XV, alpha 1b): (Segmentation:10-13 somites, RNA in situ); (Segmentation:1-4 somites, RNA in situ); 1 more
- sfrp5 (secreted frizzled-related protein 5): (Segmentation:1-4 somites, RNA in situ); (Segmentation:5-9 somites, RNA in situ); 1 more
- otpb (orthopedia homeobox b): (Segmentation:10-13 somites, RNA in situ); (Segmentation:5-9 somites, RNA in situ) PMID:17074092; 2 more
- tcf12 (transcription factor 12): (Segmentation:10-13 somites, RNA in situ); (Segmentation:1-4 somites, RNA in situ); 1 more
- shhb (sonic hedgehog signaling molecule b): (Segmentation:1-4 somites, RNA in situ) PMID:7583153
- dmrta2 (DMRT like family A2): (Segmentation:5-9 somites, RNA in situ) PMID:22023386
- tcf7 (transcription factor 7): (Segmentation:5-9 somites, RNA in situ) PMID:15765502
- sox19a (SRY-box transcription factor 19a): (Segmentation:5-9 somites, RNA in situ) PMID:21586122
- lmo1 (LIM domain only 1): (Segmentation:1-4 somites, RNA in situ); (Segmentation:5-9 somites, RNA in situ); 1 more
- lft2 (lefty2): (Segmentation:5-9 somites, RNA in situ); (Segmentation:1-4 somites, RNA in situ); 1 more
- rhbdl3 (rhomboid, veinlet-like 3 (Drosophila)): (Segmentation:10-13 somites, RNA in situ); (Segmentation:1-4 somites, RNA in situ); 1 more
- neurog1 (neurogenin 1): (Segmentation:1-4 somites, RNA in situ); (Segmentation:1-4 somites, RNA in situ) PMID:18058915; 3 more
- pax3a (paired box 3a): (Segmentation:1-4 somites, RNA in situ) PMID:18417109; (Segmentation:5-9 somites, RNA in situ) PMID:18417109
- pou3f1 (POU class 3 homeobox 1): (Segmentation:10-13 somites, RNA in situ); (Segmentation:5-9 somites, RNA in situ); 2 more
- unc5b (unc-5 netrin receptor B): (Segmentation:10-13 somites, RNA in situ); (Segmentation:5-9 somites, RNA in situ); 1 more
- rarab (retinoic acid receptor, alpha b): (Segmentation:1-4 somites, RNA in situ) PMID:16455309; (Gastrula:90%-epiboly, RNA in situ) PMID:16455309; 1 more
- plekhg4 (pleckstrin homology and RhoGEF domain containing G4): (Segmentation:5-9 somites, RNA in situ); (Segmentation:10-13 somites, RNA in situ); 1 more
- rgcc (regulator of cell cycle): (Segmentation:5-9 somites, RNA in situ); (Segmentation:1-4 somites, RNA in situ); 1 more
- irf2bp2a (interferon regulatory factor 2 binding protein 2a): (Segmentation:10-13 somites, RNA in situ); (Segmentation:5-9 somites, RNA in situ); 1 more
- wnt4 (wingless-type MMTV integration site family, member 4): (Segmentation:1-4 somites, RNA in situ); (Segmentation:10-13 somites, RNA in situ); 1 more
- mdfi (MyoD family inhibitor): (Segmentation:10-13 somites, RNA in situ); (Segmentation:1-4 somites, RNA in situ); 1 more
- sb:cb11 (sb:cb11): (Segmentation:1-4 somites, RNA in situ); (Segmentation:10-13 somites, RNA in situ); 1 more
- tiparp (TCDD-inducible poly(ADP-ribose) polymerase): (Segmentation:5-9 somites, RNA in situ); (Segmentation:10-13 somites, RNA in situ); 1 more
- emx2 (empty spiracles homeobox 2): (Segmentation:5-9 somites, RNA in situ); (Segmentation:1-4 somites, RNA in situ); 1 more
- znf503 (zinc finger protein 503): (Segmentation:10-13 somites, RNA in situ); (Segmentation:5-9 somites, RNA in situ); 1 more
- nr2f1b (nuclear receptor subfamily 2, group F, member 1b): (Segmentation:1-4 somites, RNA in situ); (Segmentation:5-9 somites, RNA in situ); 1 more
- her4.5 (hairy-related 4, tandem duplicate 5): (Segmentation:5-9 somites, RNA in situ); (Segmentation:1-4 somites, RNA in situ); 1 more
- robo3 (roundabout, axon guidance receptor, homolog 3 (Drosophila)): (Segmentation:5-9 somites, RNA in situ); (Segmentation:10-13 somites, RNA in situ); 1 more
- mpped2 (metallophosphoesterase domain containing 2b): (Segmentation:10-13 somites, RNA in situ); (Segmentation:1-4 somites, RNA in situ); 1 more
- fzd8a (frizzled class receptor 8a): (Segmentation:10-13 somites, RNA in situ); (Segmentation:1-4 somites, RNA in situ); 1 more
- sox3 (SRY-box transcription factor 3): (Segmentation:5-9 somites, RNA in situ); (Segmentation:1-4 somites, RNA in situ); 2 more
- dla (deltaA): (Segmentation:5-9 somites, RNA in situ); (Segmentation:10-13 somites, RNA in situ); 1 more
- arl5c (ARF like GTPase 5C): (Segmentation:1-4 somites, RNA in situ); (Segmentation:5-9 somites, RNA in situ); 1 more
- zic2a (zic family member 2 (odd-paired homolog, Drosophila), a): (Segmentation:1-4 somites, RNA in situ); (Segmentation:5-9 somites, RNA in situ); 1 more

Identifier: ZFA:0000574
Parent terms: is a anatomical entity; is a embryonic structure; part of neural keel
